plasma membrane (part 4 of 10)
Homo sapiens, Gene Ontology annotations

The membrane surrounding a cell that separates the cell from its external environment. It consists of a phospholipid bilayer and associated proteins.

Identifier: GO:0005886
Synonyms: cell membrane; cellular membrane; cytoplasmic membrane; plasmalemma
Parent terms: is a membrane; part of cell periphery
Child terms with annotated genes: cornified envelope (60); immunological synapse (53); phagocytic cup (31); external side of plasma membrane (386); cytoplasmic side of plasma membrane (178); lateral plasma membrane (72); extrinsic component of plasma membrane (104); leading edge membrane (189); cell trailing edge membrane (2); growth cone membrane (8); sarcolemma (140); cell body membrane (31); tetraspanin-enriched microdomain (10); sperm plasma membrane (13); plasma membrane region (1373); plasma membrane protein complex (666); apical plasma membrane urothelial plaque (4)
Aspect: cellular component
Further genes annotated only to more specific terms: 430
Evidence codes: EXP inferred from experiment; HDA high-throughput direct assay; IBA biological aspect of ancestor; IC inferred by curator; IDA direct assay; IEA electronic annotation; IGI genetic interaction; IMP mutant phenotype; IPI physical interaction; ISM sequence model; ISS sequence or structural similarity; NAS non-traceable author statement; RCA reviewed computational analysis; TAS traceable author statement

Genes annotated directly, continued:
- RAPGEF3: colocalizes with, IDA (part of thyroid follicular cell) PMID:21047789 | located in, TAS
- STX1A: is active in, IBA | located in, TAS PMID:10099709; IDA (part of neuron) PMID:12730201; IDA PMID:17543282; IDA (part of type B pancreatic cell) PMID:24885604; 3 more
- LPAR1: is active in, IBA | located in, IDA PMID:19306925; EXP PMID:25025571; EXP PMID:26091040; TAS PMID:9070858; 3 more
- SIGLEC10: is active in, IBA | located in, IDA; IDA PMID:11284738; IEA
- PTH2R: is active in, IBA | located in, TAS PMID:7797535; TAS; IEA
- FRMD8: is active in, IBA | located in, IDA; EXP PMID:19572019; IDA PMID:29897333; IEA
- PIK3C3: is active in, IDA PMID:17307798
- IGKV5-2: located in, NAS PMID:20176268; NAS PMID:22158414; TAS; IEA
- KCNG4: located in, IDA; IDA PMID:12060745; IDA PMID:19074135; TAS; 1 more
- SLC34A2: located in, IDA; NAS PMID:10329428; TAS
- KCNIP4: located in, IDA PMID:11847232; TAS; ISS; IEA
- ATP1A1: located in, HDA PMID:16791210; IDA PMID:18522992; IGI with ATP1B1 (part of cardiac muscle cell) PMID:19751721; IDA PMID:31732153; 4 more
- HLA-DPA1: located in, NAS PMID:2461352; TAS; IEA
- DYNAP: is active in, IBA | located in, IDA PMID:20978158; IEA
- GPR146: is active in, IDA PMID:38503280; IBA | located in, IDA PMID:23759446; IEA
- CLEC4C: located in, EXP PMID:11748283; EXP PMID:21880719; TAS; IEA
- CD14 (CD14 molecule): located in, EXP PMID:1698311; EXP PMID:2462937; EXP PMID:3385210; TAS PMID:9548256; 2 more
- IGKV1D-37 (immunoglobulin kappa variable 1D-37 (non-functional)): located in, NAS PMID:20176268; NAS PMID:22158414; IEA
- NTRK2: is active in, IBA | located in, IDA; IDA PMID:15494731; TAS; IEA
- PDZD11: is active in, IBA | located in, EXP PMID:30463011; IEA
- PROKR2: is active in, IBA | located in, IDA PMID:18826963; TAS; IEA
- TRBV12-4: is active in, IBA | located in, NAS PMID:20452950; IEA
- ZACN: is active in, IBA | located in, IDA PMID:16083862; IDA PMID:26872532; IEA
- CDH1: located in, IDA; EXP PMID:19403558; IDA PMID:20859650; IDA PMID:28301459; 3 more
- GRIK5: colocalizes with, IDA PMID:14511640 | is active in, IBA | located in, IDA; TAS; IEA
- KCNJ13: is active in, IBA | located in, IDA PMID:39951488; IPI PMID:9620703; IEA
- IYD: is active in, IBA | located in, IDA; IDA PMID:15289438; TAS; IEA
- ABCB5: located in, IDA PMID:12960149; TAS; IEA
- HRH1: is active in, IDA PMID:8280179; IBA | located in, IDA; EXP PMID:21697825; TAS PMID:7925364; TAS; 2 more
- PGAP6: located in, NAS PMID:11006113; EXP PMID:27881714; IEA
- LRRC32: is active in, IBA | located in, EXP PMID:19651619; EXP PMID:19750484; TAS PMID:8180135; IEA
- SLC22A16: is active in, IBA | located in, IDA PMID:12089149; IC PMID:15963465; IDA PMID:20037140; TAS; 1 more
- IGHV1-69D: located in, NAS PMID:20176268; NAS PMID:22158414; IEA
- IGKV1-9: located in, NAS PMID:20176268; NAS PMID:22158414; IEA
- RASGRP2: is active in, IBA | located in, IDA; IDA PMID:10918068; IEA
- TGFBR3L: is active in, IBA | located in, EXP PMID:33396509; EXP PMID:34910520; IEA
- IGKV1D-42: located in, NAS PMID:20176268; NAS PMID:22158414; IEA
- SSPN: located in, NAS PMID:19899002; TAS PMID:9395445; TAS; IEA
- IGKV2-30: located in, NAS PMID:20176268; NAS PMID:22158414; TAS; IEA
- TMPRSS13: located in, EXP PMID:28710277; EXP PMID:34562451; EXP PMID:35796294; IEA
- SLC19A1: is active in, IBA | located in, EXP PMID:10347183; IDA (part of endothelial cell of umbilical vein) PMID:23137377; IDA (part of retinal pigment epithelial cell) PMID:28112518; TAS PMID:7826387; 2 more
- TRBV5-8: is active in, IBA | located in, NAS PMID:20452950; IEA
- PLSCR1: is active in, IBA | located in, IDA; IDA PMID:12564925; IDA PMID:12586838; IDA (part of neutrophil) PMID:17712045; 9 more
- TRAV8-4: located in, NAS PMID:20452950; NAS PMID:3873654; TAS; IEA
- TRPM7: is active in, IBA | located in, EXP PMID:24316671; IDA PMID:35561741; TAS; IEA
- HLA-H: located in, NAS PMID:6461010; TAS; IEA
- HBEGF: is active in, IBA | located in, TAS PMID:15389565; TAS; ISS; IEA
- KL: located in, EXP PMID:10631108; EXP PMID:15135068; TAS PMID:9464267; TAS; 1 more
- NCF1: located in, IDA PMID:26514923; NAS PMID:27048830; IEA
- SIGLEC6: is active in, IBA | located in, TAS PMID:9465907; IEA
- LRP11: located in, IC PMID:17620599
- GABBR2: located in, TAS PMID:10328880; IDA PMID:15304491; EXP PMID:15617512; IDA PMID:9872316; 2 more
- TRBV6-6: is active in, IBA | located in, NAS PMID:20452950; IEA
- SEMA4A: is active in, IBA | located in, EXP PMID:22956603; TAS; IEA
- RASGRP4: is active in, IBA | located in, IDA; TAS PMID:11880369; EXP PMID:11956218; IEA
- MMD: located in, TAS PMID:7503749
- RHO: is active in, IBA | located in, IDA; IDA PMID:31380578; IDA PMID:31730232; TAS PMID:8253795
- CLRN1: located in, IDA PMID:19423712; EXP PMID:21310491; IEA
- ATP6AP2 (ATPase H+ transporting accessory protein 2): located in, NAS PMID:32001091; TAS
- C6orf89: located in, IDA PMID:21857995
- MAPKAP1: is active in, IDA PMID:26263164; IDA PMID:28143890; IBA | located in, IDA PMID:17303383; EXP PMID:26263164; IEA
- TRBV29-1: is active in, IBA | located in, NAS PMID:20452950; IEA
- GRIA3: is active in, IBA | located in, TAS PMID:1709304; IDA PMID:17989220; TAS; IEA
- AVPR1A (arginine vasopressin receptor 1A): is active in, IBA | located in, TAS PMID:10858434; IDA PMID:14757828; TAS PMID:8838314; TAS; 1 more
- XCR1: located in, TAS PMID:9632725; TAS; IEA
- TMEM97: located in, IDA PMID:19583955
- SLC6A9: is active in, IBA | located in, IDA PMID:37962965; TAS PMID:8183239; TAS; IEA; 1 more
- CDC50A: is active in, IBA | located in, IDA PMID:20510206; IDA PMID:20961850; IDA PMID:25947375; IDA PMID:26567335; 2 more
- GOLGA7B: located in, EXP PMID:31402609; IEA
- DDR1: is active in, IBA | located in, IDA; TAS PMID:8390675; TAS; IEA
- VSIR: is active in, IBA | located in, IDA PMID:20666777; EXP PMID:24691993; IEA
- MC3R: is active in, IBA | located in, TAS PMID:8463333; TAS; IEA
- LAT: is active in, IDA (part of T cell) PMID:11368773; IDA PMID:9729044 | located in, IDA; TAS; IEA
- KCNK17: is active in, IBA | located in, IDA; EXP PMID:24972929; TAS; IEA
- CLDN5: is active in, IBA | located in, IDA (part of brain microvascular endothelial cell; part of endothelial cell of umbilical vein) PMID:23137377; IDA PMID:25978380; ISS; IEA
- NPHS1: is active in, IBA | located in, IDA PMID:17464107; TAS PMID:9660941; TAS; ISS; 1 more
- GP1BA: is active in, IBA | located in, TAS PMID:10429193; IDA PMID:15297306; TAS PMID:3353370; TAS
- LY96: located in, TAS PMID:10359581; IDA PMID:11274165; NAS PMID:33576548; TAS
- LTB4R2: is active in, IBA | located in, IDA; TAS PMID:10913346; TAS; IEA
- RCC2: located in, EXP PMID:25074804; IEA
- NCF2: located in, NAS PMID:27048830
- SLC5A6: is active in, IBA; IEA | located in, IDA (part of brain microvascular endothelial cell; part of cerebral cortex endothelial cell) PMID:25809983; IDA PMID:27904971; IDA PMID:28052864; EXP PMID:35013551; 3 more
- AGER: is active in, IBA | located in, IDA; NAS PMID:1378843; TAS PMID:1378843; NAS PMID:15457210; 6 more
- NPY2R: is active in, IBA | located in, IDA PMID:35507650; TAS PMID:7592910; TAS; IEA
- XKR8: is active in, IDA PMID:34625749; IDA PMID:38364890; IBA; IEA | located in, IDA PMID:23845944; EXP PMID:27503893; EXP PMID:28881496; IEA
- CACNB4: located in, IDA PMID:16525042
- ZDHHC21: located in, IDA PMID:16647879; IEA
- CPO: located in, IDA PMID:21921028; IEA
- SNTG1: located in, NAS PMID:19899002
- PRKACB: located in, EXP PMID:21423175; IEA
- CDK5R2: located in, EXP PMID:18507738; IEA
- IGLV1-36: located in, NAS PMID:20176268; NAS PMID:22158414; IEA
- TRPM3: is active in, IBA | located in, IDA PMID:12672827; TAS; IEA
- KIRREL1: is active in, IBA | located in, IDA PMID:21402783; EXP PMID:31472902; TAS; IEA
- ADCY1: is active in, IBA | located in, IDA PMID:11549699; TAS; IEA; ISS
- SUCNR1: is active in, IBA | located in, IDA PMID:15141213; TAS; IEA
- TMIGD3: is active in, IBA | located in, TAS PMID:8399349
- ZAN (zonadhesin): located in, NAS PMID:9126492; IEA
- STX3: is active in, IBA | located in, IDA PMID:21720706; TAS; IEA
- SDC4: located in, NAS PMID:1500433; TAS
- TRAV12-2: located in, NAS PMID:20452950; IEA
- OR1D4: is active in, IBA | located in, TAS PMID:8004088; IEA
- FXYD6: located in, IDA; TAS; ISS; IEA
- EFNB1: is active in, IBA | located in, IDA; EXP PMID:10197531; EXP PMID:16930449; EXP PMID:7973638; 3 more
- STAU1: is active in, IBA | located in, IDA PMID:22978549
- BMPR1A: is active in, IBA | located in, IDA PMID:15657086; EXP PMID:19726563; TAS; IEA
- ATP11C: is active in, IBA | located in, IDA PMID:21914794; IDA PMID:25315773; IDA PMID:26567335; TAS; 1 more
- RAET1L: located in, IDA; EXP PMID:19658097; TAS; IEA
- MYD88: is active in, IDA PMID:16751103; IBA | located in, TAS; IEA
- TRBJ2-6: located in, NAS PMID:20452950; IEA
- IGKV3D-7: located in, NAS PMID:20176268; NAS PMID:22158414; IEA
- AKAP19: located in, EXP PMID:23115245; IDA PMID:27028580; IEA
- PRRT2: is active in, IBA | located in, IDA; EXP PMID:25915028; EXP PMID:27172900; IEA
- IGHV3-73: located in, NAS PMID:20176268; NAS PMID:22158414; IEA
- ITGA6 (integrin subunit alpha 6): located in, IDA PMID:21310825; TAS; IEA
- MTFR1: located in, IDA PMID:10942595
- MRGPRX2: is active in, IDA PMID:34789875; TAS PMID:34789875; IBA | located in, IEA
- SLC44A5: located in, IDA PMID:23651124; TAS; IEA
- MICA: is active in, IDA PMID:10363723 | located in, EXP PMID:18287244; IDA PMID:18676862; EXP PMID:21928280; EXP PMID:8901601; 2 more
- CEMIP (cell migration inducing hyaluronidase 1): located in, IDA PMID:23509262; IEA
- SPINT1: is active in, IBA | located in, IDA; EXP PMID:28710277; IEA
- DUSP22: is active in, IBA | located in, IDA (part of T cell) PMID:24714587
- LRRC8B: is active in, IBA | located in, IDA PMID:24790029; EXP PMID:26824658; IMP PMID:28193731; TAS; 1 more
- IGLV3-10: located in, NAS PMID:20176268; NAS PMID:22158414; IEA
- EHD3: is active in, IBA | located in, IDA; EXP PMID:17233914; IEA
- CHMP5: located in, IDA PMID:24878737
- SUSD3: is active in, IBA | located in, IDA PMID:24413080; IEA
- DRD2: is active in, IDA PMID:23493394; IBA; IEA | located in, EXP PMID:21645528; IDA PMID:2531656; EXP PMID:26535572; IDA PMID:26554819; 3 more
- RIN1: located in, IDA PMID:12574403; TAS PMID:7862125; TAS PMID:9144171
- THY1: located in, TAS PMID:2864289; TAS; ISS; IEA
- CDH5: located in, IDA; IDA PMID:25978380; TAS PMID:9219219; TAS; 1 more
- TNFSF14: located in, IPI PMID:25087510; IPI PMID:34709351; TAS; IEA
- APOBR: is active in, IDA PMID:7619811; IBA | located in, IDA; TAS; IEA
- NEO1: is active in, IBA | located in, IDA; NAS PMID:9169140; TAS PMID:9169140; TAS; 1 more
- CSF2RA: located in, NAS PMID:1702217; TAS PMID:2555171; TAS; IEA
- SSTR2: is active in, IBA | located in, TAS PMID:7914078; TAS; IEA
- PTPN2: colocalizes with, IDA PMID:15592458 | located in, IEA
- RCE1: located in, TAS PMID:10085068
- KCNQ2: located in, IDA PMID:10788442; IDA PMID:9836639; TAS; IEA; 1 more
- SIDT2: is active in, IBA | located in, IDA PMID:28277980; IEA
- DIRAS1: is active in, IBA | located in, IDA PMID:12194967; IEA
- EPHA2: is active in, IBA | located in, IDA; IDA PMID:10655584; IDA (part of keratinocyte) PMID:16862074; IDA PMID:18794797; 6 more
- ANK1: is active in, IBA | located in, IDA PMID:379653; NAS PMID:9430667
- HLA-B: located in, EXP PMID:25480565; EXP PMID:26439010; NAS PMID:2715640; NAS PMID:518865; 5 more
- ANO6: is active in, IBA | located in, IDA; EXP PMID:20056604; IDA PMID:21107324; IDA PMID:22946059; 3 more
- KIR2DS5: is active in, IBA | located in, EXP PMID:18624290; IDA PMID:18682925; EXP PMID:24269691; NAS PMID:8662091; 2 more
- ALKAL2: located in, EXP PMID:34819673; IEA
- XPR1: is active in, IBA | located in, IDA PMID:23791524; IDA PMID:25938945; IDA PMID:31043717; IEA
- SLC2A4: is active in, IDA PMID:31112275; IBA | located in, IDA PMID:12556481; IDA (part of adipocyte) PMID:19590752; TAS PMID:2649253; TAS; 3 more
- OR6A2: is active in, IDA PMID:41570822; IBA | located in, IEA
- MMP16: is active in, IBA | located in, IDA PMID:7559440; TAS; IEA
- TMEM100: is active in, IBA | located in, IDA PMID:23485812; IEA
- JAG1 (jagged canonical Notch ligand 1): located in, NAS PMID:11427524; IDA PMID:20437614; IDA PMID:32065591; TAS; 1 more
- DSC1: located in, EXP PMID:1713860; TAS; IEA
- VDAC1: is active in, IBA | located in, EXP PMID:25168729; IDA PMID:25296756; IEA
- NOD2: is active in, IDA PMID:17355968 | located in, IDA PMID:15998797; IDA PMID:25093298; IMP PMID:31649195; EXP PMID:34293401; 1 more
- APPL2: located in, IDA PMID:18034774; ISS; IEA
- CLDN6: is active in, IBA | located in, IDA PMID:20375010; IEA
- DSC2: located in, IDA; IDA PMID:17963498; EXP PMID:21062920; IDA (part of heart) PMID:23863954; 2 more
- NOX5: is active in, IBA | located in, EXP PMID:17587483; IDA PMID:17587483; EXP PMID:36653838; IDA PMID:36653838; 1 more
- BARGIN: is active in, IBA | located in, IDA PMID:23223568; IEA
- CNGA1: is active in, IBA | located in, IDA; TAS PMID:7479749; TAS; IEA
- PLEKHA1: is active in, IBA | located in, EXP PMID:11802782; IDA PMID:12101241; IDA PMID:14516276; TAS; 1 more
- ADAM11: located in, TAS PMID:9693107; TAS; IEA
- SLC51A: is active in, IBA | located in, IDA PMID:12719432; TAS; IEA
- PCDH1: is active in, IBA | located in, TAS PMID:8508762; IEA
- ABCC3 (ATP binding cassette subfamily C member 3): is active in, IBA | located in, IDA; IDA PMID:18698235; TAS; IEA
- IGHV1-24: located in, NAS PMID:20176268; NAS PMID:22158414; IEA
- SLC13A2: is active in, IBA | located in, TAS PMID:8967342; TAS
- IGKV6D-21: located in, NAS PMID:20176268; NAS PMID:22158414; IEA
- TGFB2: located in, NAS PMID:20207738
- TREM1: located in, EXP PMID:17098818; EXP PMID:21393102; TAS; IEA
- RECK: is active in, IDA PMID:33731436; IBA | located in, IDA; EXP PMID:30026314; EXP PMID:9789069; TAS; 1 more
- P2RX5: is active in, IBA | located in, EXP PMID:17001079; IDA PMID:20223879; TAS PMID:9414125; TAS; 1 more
- ASIC3: is active in, IDA PMID:10842183; IDA PMID:9744806; IDA PMID:9886053; IBA | located in, EXP PMID:15317815; TAS PMID:9571199; TAS; IEA
- SCN7A: is active in, ISS | located in, IEA
- SNTA1: located in, NAS PMID:19899002; TAS
- SLC12A6: is active in, IDA PMID:19665974 | located in, EXP PMID:12368912; EXP PMID:17893295; TAS; ISS; 1 more
- RPE65: located in, EXP PMID:19049981; TAS; IEA
- SLC16A3: is active in, IBA; IEA | located in, IDA; IDA PMID:10921872; EXP PMID:11101640; EXP PMID:15505343; 5 more
- NPFFR2: is active in, IDA PMID:11024015; IBA | located in, IDA; TAS PMID:10079187; TAS; IEA
- TGFBR3: is active in, IBA | located in, EXP PMID:19416857; EXP PMID:19726563; EXP PMID:22562249; TAS; 2 more
- ITGAX: is active in, IDA (part of macrophage) PMID:16985175 | located in, IDA; TAS; IEA
- CRHR1: is active in, IBA | located in, TAS PMID:10598591; IDA PMID:18292205; TAS PMID:7692441; TAS; 1 more
- INSRR: is active in, IBA | located in, NAS PMID:10226785
- FAM120A: located in, EXP PMID:19015244; IEA
- FLNA: located in, IDA PMID:18322202
- MRGPRX1: is active in, TAS PMID:36302898; IBA | located in, IEA
- IGKV1-5: located in, NAS PMID:20176268; NAS PMID:22158414; TAS; IEA
- ATRAID: located in, EXP PMID:17524364; IEA
- CUBN: is active in, IBA | located in, EXP PMID:14576052; EXP PMID:29402915; EXP PMID:30523278; TAS; 1 more
- EPHB1 (EPH receptor B1): is active in, IBA | located in, IDA; IDA PMID:18034775; TAS; IEA
- ADGRE1: is active in, IBA | located in, EXP PMID:24530099; TAS PMID:7601460; IEA
- SLC47A1: located in, EXP PMID:18305230; EXP PMID:19158817; IDA (part of retinal pigment epithelial cell) PMID:28112518; TAS; 1 more
- GJA4: located in, TAS PMID:7680674; IEA
- SLC39A3: is active in, ISS; IBA | located in, TAS; ISS; IEA
- P2RY4: is active in, IBA | located in, TAS PMID:8537336; TAS; IEA
- ABCG1: is active in, IBA | located in, IDA PMID:16702602; HDA PMID:16780588; IDA PMID:24576892; TAS; 1 more
- ANTXR2 (ANTXR cell adhesion molecule 2): is active in, IBA | located in, EXP PMID:12700348; TAS; IEA
- LGALS4: located in, TAS PMID:9162064
- TRA: located in, EXP PMID:31959982; IEA
- MALL: is active in, IBA | located in, IDA PMID:11294831
- TMEM127: located in, IDA PMID:20154675; EXP PMID:21156949; IEA
- MS4A2: is active in, IBA | located in, NAS PMID:1535625; TAS; IEA
- TRAF6: located in, IDA PMID:18093978; TAS
- ICAM2: is active in, IDA PMID:1676048; IBA | located in, TAS PMID:2497351; TAS; IEA
- PIGU: located in, IDA PMID:15034568
- USP6NL: located in, IDA PMID:17562788
- IGHV3-72: located in, NAS PMID:20176268; NAS PMID:22158414; IEA
- HAVCR1: located in, EXP PMID:29742433; TAS; IEA
- TRPC6: is active in, IBA | located in, IDA PMID:10998353; IDA PMID:23291369; EXP PMID:26892346; TAS PMID:9930701; 2 more
- GRM2: is active in, IDA PMID:12011465; IBA | located in, TAS PMID:7620613; TAS; IEA
- RELL1: is active in, IBA | located in, IDA; EXP PMID:16389068; IEA
- SLC17A3: located in, IDA PMID:20810651; TAS; IEA
- PMEL: is active in, IBA | located in, TAS PMID:8179825
- CHMP1A (charged multivesicular body protein 1A): located in, IDA PMID:24878737
- NMUR2: is active in, IC PMID:15331768; IBA | located in, IDA; TAS; IEA
- CLNS1A: located in, TAS PMID:9359436; IEA
- NISCH: located in, IDA PMID:15028622; IEA
- IGHV1-8: located in, NAS PMID:20176268; NAS PMID:22158414; IEA
- SLC16A2: is active in, IBA | located in, IDA (part of precursor cell) PMID:19022891; EXP PMID:20628049; IDA PMID:21315799; EXP PMID:23550058; 5 more
- TRAV12-3 (T cell receptor alpha variable 12-3): located in, NAS PMID:20452950; IEA
- HHIP: located in, IEA; ISS PMID:11435703
- DPEP1: is active in, IBA | located in, IDA (part of kidney tubule cell) PMID:12144777; TAS PMID:20031578; TAS
- IGHV3-35: located in, NAS PMID:20176268; NAS PMID:22158414; IEA
- ZNF804A: located in, IDA (part of neural stem cell) PMID:27837918
- ATP6V1G3: located in, IDA PMID:17360703; IEA
- IGLV11-55: located in, NAS PMID:20176268; NAS PMID:22158414; IEA
- SLC17A5: located in, IDA; TAS PMID:10581036; IEA
- EEPD1: is active in, IBA | located in, IMP (part of macrophage) PMID:28082258; TAS
- PTOV1: located in, EXP PMID:15713644; IEA
- MAG: is active in, IBA | located in, IDA PMID:26179919; TAS; ISS; IEA
- PCDHB15: is active in, IBA | located in, TAS PMID:10380929; IEA
- VAMP3: is active in, IBA | located in, TAS; ISS
- FZD1 (frizzled class receptor 1): is active in, IBA | located in, IDA; EXP PMID:10557084; TAS; IEA
- HTR2C: is active in, IBA | located in, IDA PMID:12970106; IDA PMID:18703043; IMP PMID:18703043; EXP PMID:19057895; 3 more
- FRMPD1: is active in, IBA | located in, IMP PMID:18566450; IEA
- HTR4 (5-hydroxytryptamine receptor 4): is active in, IDA PMID:10821780; IDA PMID:22448645; IC PMID:33481771; ISS (part of intestine goblet cell); 2 more | located in, TAS PMID:9276448; TAS; IEA
- MSMO1: located in, TAS PMID:8663358
- CEACAM8: is active in, IBA | located in, EXP PMID:2208113; TAS PMID:2306228; TAS; IEA
- NRCAM: is active in, IBA | located in, NAS PMID:8812479; TAS; IEA
- MAGEE1: located in, IEA; ISS PMID:14623885
- TMBIM6: located in, TAS PMID:10087504
- SCN3A: is active in, IDA PMID:35277491 | located in, EXP PMID:28235671; IEA
- SELENOK: located in, EXP PMID:12775843; IEA
- LAPTM5: located in, IDA PMID:8661146
- TMEM88 (transmembrane protein 88): is active in, IBA | located in, IDA PMID:21044957; IDA PMID:26359454; IEA
- NLRP10: located in, EXP PMID:22672233; IEA
- CPNE3: is active in, IBA | located in, IDA PMID:20010870; IDA PMID:21087455; TAS; IEA
- HTR3E: is active in, IDA PMID:17392525; IBA | located in, TAS; IEA
- ANO5: is active in, IBA | located in, EXP PMID:20056604; IDA PMID:22946059; TAS; IEA
- KCNK16: is active in, IBA | located in, EXP PMID:26239056; TAS; IEA
- GLP2R: is active in, IBA | located in, IDA; TAS PMID:9990065; TAS; IEA
- DUOXA2: located in, IDA PMID:19339556; IGI with DUOX2 PMID:25761904; TAS
- CXCR3: located in, TAS PMID:10741397; IDA PMID:12782716; TAS PMID:9064356; TAS; 1 more
- RTN4RL1: is active in, IBA | located in, IDA; IDA PMID:12694398; TAS; IEA
- GPR15: is active in, IBA | located in, EXP PMID:21189250; IDA PMID:28615320; TAS PMID:8838812; TAS; 1 more
- CHRNG: is active in, IBA | located in, TAS PMID:3967651; TAS; IEA
- MUC4: located in, TAS PMID:10024507; NAS PMID:10880978; TAS; IEA
- KCNG3: located in, IDA PMID:12060745; IDA PMID:19074135; TAS; IEA
- CACNA2D1: is active in, IEA | located in, IDA PMID:35293990; IEA
- CHRNA2: is active in, IBA | located in, IDA; NAS PMID:18723036; TAS; IEA
- CADM1 (cell adhesion molecule 1): is active in, IBA | located in, IDA; EXP PMID:11279526; IDA PMID:15811952; EXP PMID:22438059; 2 more
- DGKH: is active in, IBA | located in, IDA; EXP PMID:12810723; EXP PMID:19710016; TAS; 2 more
- SLC5A2: is active in, IBA | located in, IDA PMID:26376857; TAS; IEA
- CHRNA3 (cholinergic receptor nicotinic alpha 3 subunit): is active in, IDA PMID:31708116; IBA | located in, IDA; TAS; IEA
- OPRK1 (opioid receptor kappa 1): is active in, IBA | located in, IDA; IMP PMID:7624359; TAS PMID:7624359; TAS; 1 more
- SCNN1A: is active in, IBA; IEA | located in, IDA PMID:24124190; NAS PMID:24419567; TAS; IEA
- PRKD1: located in, IDA; TAS PMID:10856238; IEA
- TRBV6-4: is active in, IBA | located in, NAS PMID:20452950; IEA
- SLC39A9: located in, IDA PMID:25014355; IDA PMID:34555425; IEA
- SIRPA: is active in, IBA | located in, IDA (part of granulocyte; part of peripheral blood mononuclear cell) PMID:24026300; TAS PMID:9070220; TAS
- CFB: located in, NAS PMID:27031863; TAS
- KCNJ10: is active in, IBA | located in, TAS PMID:8995301; TAS; IEA
- CLDN12: is active in, IBA | located in, IDA PMID:20375010; IEA
- NALF1: is active in, IBA | located in, IDA PMID:32494638; NAS PMID:34929720; IEA
- C4A: located in, NAS PMID:19783065; NAS PMID:6906228; TAS
- GLRA2: is active in, IBA | located in, IDA; EXP PMID:15302677; EXP PMID:16144831; IDA PMID:2155780; 5 more
- PAK1: located in, IDA; IDA PMID:16278681; EXP PMID:25766321; TAS; 1 more
- MOSPD2: located in, IDA PMID:28137892; TAS
- IGLV5-52: located in, NAS PMID:20176268; NAS PMID:22158414; IEA
- MAS1: is active in, IBA | located in, IDA PMID:16611642; TAS PMID:3419518; IEA
- TRBV2: is active in, IBA | located in, NAS PMID:20452950; IEA
- AKT2: located in, TAS PMID:21432781; ISS; IEA
- ANXA13: is active in, IBA | located in, IDA; NAS PMID:1530946; EXP PMID:30610115; IEA
- ADGRA2 (adhesion G protein-coupled receptor A2): is active in, IBA | located in, IDA; EXP PMID:16982628; EXP PMID:21421844; EXP PMID:22013897; 2 more
- C3 (complement C3): located in, NAS PMID:27031863; NAS PMID:6906228; TAS
- GSDMA: located in, IDA; EXP PMID:35110732; EXP PMID:35545676; IEA
- CLEC12A: is active in, IDA PMID:14739280; IDA PMID:15238421; IDA PMID:16239426; IDA PMID:34234773; 2 more | located in, EXP PMID:15548716; EXP PMID:16838277; TAS; IEA
- PLSCR4: is active in, IBA | located in, IDA PMID:19333378; EXP PMID:21690087; IEA
- RHEX (regulator of hemoglobinization and erythroid cell expansion): is active in, IBA | located in, IDA; IDA PMID:25092874; IEA
- MSN: is active in, IBA | located in, IDA; EXP PMID:11728332; EXP PMID:15039356; EXP PMID:18586956; 5 more
- ATP6V0B: located in, NAS PMID:32001091
- KRT19: part of, IDA PMID:23377137
- JAK2: located in, NAS PMID:1495999; NAS PMID:1702217
- FCN1: located in, IDA PMID:21037097
- TLR7: is active in, IBA | located in, IDA PMID:19740627
- GABARAP: located in, TAS PMID:9892355; IEA
- ABCA2 (ATP binding cassette subfamily A member 2): is active in, IDA (part of neuron) PMID:24201375 | located in, IDA (part of brain microvascular endothelial cell; part of endothelial cell of umbilical vein) PMID:23137377
- TRBJ1-5: located in, NAS PMID:20452950; IEA
- SLC4A4: is active in, IDA PMID:16636648; IBA | located in, IDA; IDA PMID:10069984; EXP PMID:12534288; IMP PMID:15817634; 9 more
- HTR3A: is active in, IDA PMID:9950429; IBA | located in, TAS; IEA
- PCDHA7: is active in, IBA | located in, TAS PMID:10380929; IEA; ISS
- BCAP31: located in, IDA PMID:8706661
- FRMD6: is active in, IBA | located in, IDA PMID:16137681; IEA
- IGHV3-23: located in, NAS PMID:20176268; NAS PMID:22158414; TAS; IEA
- GPR35: is active in, IDA PMID:24347166; IDA PMID:35926043; IBA | located in, IDA PMID:16754668; EXP PMID:20361937; EXP PMID:35101446; TAS PMID:9479505; 2 more
- HTR3B: is active in, IBA | located in, IDA PMID:21138434; TAS; IEA
- CLDN17: is active in, IBA | located in, HDA PMID:16780588; IDA PMID:20375010
- TM4SF1: located in, IDA PMID:7510285
- HAS2: is active in, IBA; IEA | located in, IDA PMID:20522558; EXP PMID:22887999; IDA PMID:25795779; IPI PMID:25795779; 3 more
- PCDHB11: is active in, IBA | located in, TAS PMID:10380929; IEA
- CLCN3: is active in, IBA | located in, IDA PMID:11274166; ISS; IEA
- LRRC8D: is active in, IBA | located in, EXP PMID:24782309; IDA PMID:24790029; IMP PMID:26824658; IMP PMID:28193731; 2 more
- MELTF: is active in, IBA | located in, IDA PMID:7556058; TAS; IEA
- CORO1B: is active in, IBA | located in, IDA | part of, IDA PMID:15800061
- JTB (jumping translocation breakpoint): located in, TAS PMID:10321732
- BRCA1: located in, IDA PMID:21282464
- PLD2: is active in, IBA | located in, IDA PMID:39423811; TAS PMID:9395408; TAS; ISS; 1 more
- GPR20: is active in, IBA | located in, IDA; IDA PMID:18347022; TAS; IEA
- NSF: located in, IDA PMID:15613468
- SLC6A2: is active in, IBA | located in, IDA PMID:11343649; TAS PMID:2008212; TAS; IEA
- ADORA3: is active in, IBA | located in, TAS PMID:8399349; TAS; ISS; IEA
- IGHV1-3: located in, NAS PMID:20176268; NAS PMID:22158414; IEA
- CDC42: is active in, IBA | located in, IDA PMID:11260256; EXP PMID:22843693; TAS; IEA
- TRPM1: is active in, IBA | located in, EXP PMID:11535825; EXP PMID:21278253; TAS PMID:9806836; TAS; 1 more
- CYTH3: is active in, IBA | located in, IDA PMID:17398095; ISS; IEA
- ING2: located in, IMP PMID:25578879
- IGLV3-27: located in, NAS PMID:20176268; NAS PMID:22158414; TAS; IEA
- PDGFC: located in, IDA; EXP PMID:16443219; IEA
- CMTM6 (CKLF like MARVEL transmembrane domain containing 6): is active in, IBA | located in, IDA PMID:28813410; IDA PMID:28813417; TAS; IEA
- ALK: is active in, IDA PMID:34646012; IBA | located in, IDA; TAS PMID:19459784; IDA PMID:9174053; TAS; 1 more
- C3orf52: located in, IDA PMID:32336749; IEA
- CLDN9: is active in, IBA | located in, IDA PMID:20375010; IMP PMID:31175426; IEA
- TNFRSF25: is active in, IBA | located in, IDA PMID:11911831; TAS PMID:9052839; TAS; IEA
- SLC47A2: located in, IDA PMID:19158817; TAS; IEA
- CR1: is active in, IBA | located in, IDA; IDA PMID:6910481; TAS; IEA
- TJP2: is active in, IBA | located in, IDA; IDA (part of astrocyte) PMID:11090614; TAS; IEA
- MLANA (melan-A): located in, TAS PMID:8170938
- FCGR3A: located in, IDA PMID:1825220; TAS PMID:2138330; IDA PMID:23006327; IDA PMID:24337742; 6 more
- ARRDC2: is active in, IBA | located in, IDA PMID:23236378
- PPFIBP1: located in, IDA; NAS PMID:9624153
- TNFSF4: located in, NAS PMID:18397322; TAS PMID:7913952; TAS
- SELE: located in, EXP PMID:12649084; TAS PMID:2466335; IDA PMID:28011641; TAS; 1 more
- ARL4D: is active in, IBA | located in, IDA PMID:17398095; IEA
- SLC1A2: is active in, IBA | located in, EXP PMID:14506254; IMP PMID:15265858; IMP PMID:26690923; EXP PMID:7521911; 2 more
- DLG2: located in, TAS PMID:8755482; TAS; ISS; IEA
- SRC: is active in, IBA | located in, IDA; IDA PMID:20605918; EXP PMID:7525268; TAS; 1 more
- ADCY2: is active in, IBA | located in, IDA PMID:11549699; EXP PMID:21228062; TAS; IEA; 1 more
- CLDN14: is active in, IBA | located in, HDA PMID:16780588; IEA
- COL25A1: located in, IDA PMID:11927537; TAS
- DLL1: is active in, IBA | located in, NAS PMID:10079256; TAS; IEA
- TNFRSF8: located in, IDA; EXP PMID:8391931; TAS; IEA
- SLC10A2: is active in, IBA | located in, TAS PMID:7592981; TAS PMID:9109432; TAS
- MARCO (macrophage receptor with collagenous structure): located in, TAS PMID:9468508; TAS; ISS (part of astrocyte; part of microglial cell); IEA
- CD40LG: located in, IDA; TAS PMID:7678552; EXP PMID:8626375; TAS; 1 more
- ACVRL1: is active in, IBA | located in, IDA PMID:26176610; IDA PMID:8242742; TAS; IEA
- SLC26A1: is active in, IBA; IEA | located in, TAS; ISS; IEA
- RASGRP3: is active in, IBA | located in, NAS PMID:10934204; TAS
- KCNK13: is active in, IBA | located in, IDA PMID:24163367; IDA PMID:25148687; TAS; IEA
- TRBV5-5: is active in, IBA | located in, NAS PMID:20452950; IEA
- P2RX6 (purinergic receptor P2X 6): is active in, IBA | located in, TAS PMID:9242461; TAS; IEA; ISS
- IGKJ1: located in, NAS PMID:20176268; NAS PMID:22158414; IEA
- TRB: is active in, IDA PMID:11390434; IBA | located in, EXP PMID:31959982; IEA
- TRPV5: is active in, NAS (part of distal tubule) PMID:28534087; IBA | located in, IDA PMID:15489237; IDA PMID:18768590; TAS; IEA
- SLC22A17: is active in, IBA | located in, IDA PMID:17253959; TAS; IEA
- SLC9D1: located in, IDA PMID:40285646; IEA
- TTC17: located in, IDA; IDA PMID:24475127; IEA
- ARFIP2: located in, TAS PMID:9312003
- SLC24A2: is active in, IBA | located in, IDA; IDA PMID:26631410; TAS; IEA; 1 more
